ANKRD24 (Homo sapiens): relations recorded in curated interaction databases

ANKRD24 interacts with EEF1A1 (IntAct/BioGRID) [PMID 16169070]; HNRNPL (BioGRID) [PMID 28611215]; LRIF1 (BioGRID) [PMID 16169070]; NFKB1 (IntAct) [PMID 25609649]; NRIP1 (IntAct) [PMID 35914814]; PACSIN1 (IntAct/BioGRID) [PMID 20936779, 31413325]; PCNT (IntAct) [PMID 35914814]; RIF1 (IntAct) [PMID 16169070]; TSC1 (IntAct/BioGRID) [PMID 21653829]; UNC119 (IntAct/BioGRID) [PMID 16169070].